Organism: Homo sapiens
Source: Enrichr library Rummagene signatures
Set type: gene sets mined from supplementary tables of open-access papers
Resource: https://rummagene.com/

Labelled up (356):
DHODH, ANKZF1, PRKY, SNX6, PRR11, SPAG6, NDE1, CCDC40, KIF13B, EXPH5, MUTYH, PLEKHG3, STON1-GTF2A1L, ITGB5, SLC12A7, ELOVL5, ORAI3, MAP2K3, KIR2DL3, DLEC1, CD22, NOTCH1, CYP27A1, NMB, HOMER3,
SLC19A1, CSNK1E, ZBTB5, TAF11, GFAP, COL1A1, SOX2, TGFBR3, TUBGCP2, ZCCHC24, OTC, ARAP2, PPP2R1B, TFEB, ADAP2, ANGPT1, FAM50A, TIMELESS, USP33, ITGBL1, CLCNKB, ITPKB, SFSWAP, SOX10, SEMA3B,
VEZF1, DALRD3, SERPING1, OAS2, KCND1, KIR2DL1, OFD1, FAM3A, CDK13, NUCKS1, KCNMB4, SERPINA5, ZHX3, KIR2DS4, PXDC1, RFC1, MITF, RARRES2, IL1R1, SERPINI2, SEMA4C, LDLRAP1, MAPKAPK2, MOB3B, TMEM144,
LBP, KIR2DL5A, KIR2DL5B, GOLGA4, MAP3K11, RNF125, MECOM, PTH1R, RER1, HSD17B3, INPP5D, USH1C, HAUS7, CLCNKA, PSD4, EFS, TPTEP2-CSNK1E, PRRC2C, GNA13, LRRC1, RFX4, SLC38A10, TSPAN8, CFLAR, CHD2,
BARD1, LCAT, SLC6A8, MZT2A, ZHX2, PLXNA3, ATP10B, TNFRSF1A, TACC1, SNED1, VRK2, RAB13, NNMT, PLXNB2, EMC3, ELN, C4A, RBBP6, NFASC, TMPRSS5, WNT2B, SPSB3, NANOGP8, SEPHS1, HAPLN2,
ANP32B, FYCO1, BRD3, KIR2DL4, GALNT6, KIR2DS2, TTN, IGF2, PHLDA3, TRAK1, WWC1, ELL2, CUX1, TRIB3, ADARB2, APLNR, LRP10, NUP88, RBPJ, ARHGEF40, IL10RA, CNOT2, KIR2DS3, GBP3, GAK,
SLC47A1, LEPR, RALGDS, GTF2H3, OPHN1, NFATC4, ISG20, NINL, SUN2, MS4A1, TAOK1, ATG14, PLCE1, IRF7, APOE, PIP4K2A, SH3TC2, SPART, VAT1, CLXN, TNS1, CTCF, TBL1Y, SH3TC1, PTTG1IP,
BGN, MID1, AEBP1, NFATC2IP, PRKX, BIN1, SAP25, KLC1, SLC47A2, GBP1, TBC1D2B, PIAS4, DDR1, HEMK1, RHOBTB3, MPST, NECAP2, RPS21, AMPD3, KIR3DL2, ARHGAP1, GSTA2, KLHL27, SLC38A12, RIN3,
TRIM31, EEF1D, KIR2DP1, SCGN, CALD1, KCNA5, TGIF1, OASL, ZC3H7B, MSR1, TMEM63A, SCARB2, LTF, RND2, SLC44A1, PIDD1, COLEC12, CDK19, GMPR, HOXC8, GSTM1, C4B, KIR2DL2, TGFBI, IRAK1,
ACSBG2, EHD1, LAMP1, GSTA1, CDC42EP4, SAMD4A, ITGB4, MAN1C1, FOXO1, GSTM5, MRPL52, F5, AFF1, DDX6, MZT2B, AGO2, GNA12, NR5A1, SLC25A16, SLC14A1, DIP2A, INSR, TST, ATP7A, GBP2,
GRK6, PAX6, LAMP3, JADE1, NANOG, ZFP36L2, ALDH5A1, FAM53B, RASL12, PGLS, HIPK2, SPARC, RIOK3, YJU2B, ZBTB20, NTNG1, IL24, MASP1, FLNC, PITPNC1, PTMA, PRKAR2A, ROBO3, TOB2, MYO9B,
FBXW12, TSPAN6, ADAMTS5, KIR3DL1, IER2, SOX9, KIR3DL3, UBA7, KIR3DP1, OGFRL1, PAQR4, SLC4A2, TNIP2, ECE1, SEC14L2, CTLA4, DPF3, ELF5, RTP4, POU2F1, SLC7A5, TULP3, ELOA, TBL1X, PBXIP1,
POLQ, METRN, CTDSP1, HS1BP3, SGCD, FBXW4, ENTREP1, SLC16A1, EVC, KIR2DS1, COL6A2, RYBP, NOP53, CD44, C4B_2, SF3A2, TNPO1, POLR1B, NME3, ARHGAP45, PTPRF, CPB1, MAS1, MXRA8, SSPN,
KIR3DS1, HMG20B, LMOD1, MRPS12, GGCX, NSD3, TRIM14, WWOX, LAS1L, ITGAX, TGFB1I1, SREBF1, CDKN2C, STON1, KIR2DS5, KLF9, FGFR3, GSTA5, KANK1, GSTA3, KCNN3, NFKBIA, NANOGP1, FNBP1, HIF3A,
ACACB, GADD45G, ABL1, TJAP1, ABCA1, SSH3

Set: PMC4731966-13195 2015 167 MOESM9 ESM.xlsx-GSE1297 up-Unnamed 1
Study: PMC4731966, GSE1297
